# Systemic Lupus Erythematosus 16

Organism: Rattus norvegicus
Source: Rat Genome Database disease ontology annotations
Evidence codes: ISO sequence orthology

Genes annotated directly (1):
- Dnase1l3 (deoxyribonuclease 1L3): ISO from OMIM; ISO from ClinVar PMID:22019780

Identifier: DOID:9003353
Synonyms: AUTOSOMAL SYSTEMIC LUPUS ERYTHEMATOSUS TYPE 16; SLEB16
Parent terms: is a systemic lupus erythematosus
